endodermal cell differentiation (GO:0035987)
Danio rerio, FishEnrichr library GO Biological Process GeneRIF

Set type: genes linked to the term through PubMed papers that mention both

Genes (16):
cnr1, cnr2, edn1, egr1, fgfr1a, fgfr2, fn1a, grhl3, map9, mnx1, pax6a, prex1, rac1a, runx3, smyd2a, sox9b
